Organism: Candida albicans SC5314
Source: Gene Ontology annotations
Aspect: molecular function
Evidence codes: IEA electronic annotation

Genes annotated directly (1):
- CAALFM_C504640CA (uncharacterized protein): enables, IEA

GO term: ATP-dependent H3-H4 histone complex chaperone activity
A histone chaperone that carries a H3-H4 histone complex, driven by ATP hydrolysis.
Identifier: GO:0140665
Synonyms: H3-H4 dimer loading activity; histone H3-H4 dimer loading activity
Parent terms: is a H3-H4 histone complex chaperone activity; is a ATP-dependent histone chaperone activity
